Gene set: muscle phenotype
Species: Mus musculus (genes given as human orthologs)
Database: Harmonizome dataset MPO Gene-Phenotype Associations
Link: http://www.informatics.jax.org/searches/Phat.cgi?id=MP:0005369
Set type: phenotype
Association: gene-phenotype associations from phenotyping studies of knockout mice
Measurement: association by various assays depending on phenotype

Genes (1003):
CACNA2D2, DTNA, KCNJ2, RYR1, SGCD, APPL1, CACNA2D1, NOTCH1, NODAL, RNF5, HOPX, COQ9, MAP3K7, TRIO, ARRB1, GARS1, TBX15, TARDBP, MECOM, MED24, RND3, MAP3K3, DSCAM, RXRG, THBS4,
PDK2, TRPM2, SLC7A10, NEB, NPPA, UCHL3, TXNRD2, EGR3, PPT2, ADRA1D, MAPK11, FGFR2, S1PR1, FIG4, PCMT1, PEX13, CHRM5, BSN, FXR1, PPP3CA, GRB10, PCSK1, TMOD1, PPT1, ABCA1,
POPDC1, AHSG, GAB1, MAPK8, SLC18A3, PLCE1, MIR208A, TGFB1, TK2, SOS1, AGTPBP1, PAX7, CBL, RELB, PTGS1, PEX5, DNAJC5, ARX, MTOR, MYH1, JARID2, CEBPA, HADHA, TPP1, WFIKKN2,
DOCK3, JPH2, DLG1, JMJD6, GLRX3, WDR35, WNK1, PKP2, EPHB4, NHLRC1, KDM3A, ANKRD2, PDLIM5, SPP1, PPARGC1B, MPO, PBX1, ENG, CD86, HOXB4, PTGS2, SIX1, IGF2, NPRL3, HMBS,
ATP7A, CYBB, BNIP3, MEF2C, CYP51A1, TRIM63, PRKAA2, TBX3, HADHB, ENPP1, FUZ, PLAUR, PLN, PDPN, GJA1, ABCC9, CISD2, ACTN3, CORIN, ZFPM2, TNNT2, S100A1, CHRD, FNIP1, IGHMBP2,
SCN4A, RELA, ABCG5, GNAS, IDUA, MYOD1, NF1, MAN2B1, ESR2, CRK, ADRA2B, CHKB, KCNQ1, PARL, FABP3, MAPK7, INSR, CACNA1H, PTGDR, CTNNA3, HBEGF, GRM1, GJC1, SLC4A1, FZD4,
MYH4, TWIST1, HEXIM1, CHRM3, HMOX1, ANXA6, TNKS, FOXJ3, ARSB, RB1CC1, PLIN1, VEGFA, PIK3CG, CRTC3, H6PD, SLC2A4, EGLN1, KCNV1, DDAH1, DCN, DLL4, SERPIND1, CASP8, CACNB3, SLC25A4,
MAPK1, ACE2, CHD2, HOXD13, BARX2, NEU1, NOS3, MPZL3, REN, LAMA2, CXCR4, MYBPC3, PTPN11, CSRP3, ATP2A1, NR2F2, RYR2, PCOLCE, CERT1, HIPK2, TXNIP, CACNB1, PLA2G6, LEP, CTNS,
RER1, LIPE, GJD4, TRDN, ACTA1, MYH11, KAT6B, FXYD1, HTR3A, VAV2, VAPB, CAPN3, LIMS2, PRKAB2, ARHGEF12, NPAS4, PROS1, SUN1, GUCY1A1, TMEM100, MYCN, WFIKKN1, EYA1, LARGE1, POR,
AKAP12, MRTFB, TFAP2B, TNNT3, CACNB4, HDAC2, HPRT1, TGFA, PRKCD, EDN1, IRS1, THRA, KALRN, HMOX2, AK1, ATP1A1, NGF, SYPL2, CYP11A1, WASF2, CXADR, ROCK1, NACA, PDC, LMO7,
FOXM1, TWIST2, RGS2, MAMSTR, PDLIM3, CAV1, BMAL1, APH1A, PRNP, ATRN, FBN1, SLC12A6, CTH, MEST, MUSK, P2RY6, TRIM54, STK11, BRAF, KLF2, HIF1A, ABHD12, COMP, TRPV4, CCM2,
AFG3L2, HAND1, THRB, TNMD, SCYL1, THBS1, PLAU, NOX1, HOXB2, VAV3, TRPC6, THBS2, CYP19A1, DNAH11, KLK3, SLC32A1, GRID2, ZFP36, CD44, CSTB, HOXB1, EFNA1, NID1, SLC27A1, FADD,
ILF3, OCLN, PPP1R3C, PDX1, SCO2, KIF1B, TGFBR3, CPAP, MESP2, GALC, ATP1A3, MCOLN1, SLC6A4, MYL2, WASF1, ACTC1, DNM1L, CCN3, SGPL1, SERP1, ADM, CNTNAP1, EPO, HCRTR2, GRK5,
PTRH2, PTS, PCDH15, CYP11B1, EFEMP2, KIFAP3, PPARGC1A, PTK2B, IRS2, LMNB1, FHOD3, INPP5K, VIM, NCF1, ASIC2, RPS6KA2, BUB1B, RET, SEC61A1, ITGB1, KCNN4, MYH10, PTPRJ, YWHAQ, ITGA7,
RBL2, BAG3, PKD1, FN1, POMGNT1, FGF6, MYO18B, SGCG, SLC34A1, FOXK1, FKRP, ERBB3, FKBP1A, ADIPOQ, SCX, ADAM19, ARID5B, PECAM1, EPG5, LEPR, KCNC2, TPH1, NEK6, GLRA1, CASQ1,
COL4A1, MCM2, CAMK2D, APOE, PARVA, CREB1, MYLK2, ITPR1, CSRP2, EDNRA, IER3, JSRP1, GTF2IRD1, IFRD1, LATS2, ACVR1, KRAS, PTPRB, AIFM1, LGALS1, MYF5, FGF10, LMNA, NOG, PTPRM,
SELENON, NCOA6, NDUFS4, APLN, TRIM72, CCR10, TTPA, ASPA, SLN, NMNAT2, GRK2, DMPK, KCNMA1, JPH1, POMT1, SMAD6, MIR22, NR1H2, DNASE2, TRAK1, ERCC1, NOTCH2, SCN5A, SMAD7, JUP,
ALPL, FOXO1, RRM2B, DNM2, INPP5D, TBCE, AKT1, LTN1, DYSF, AHR, GATA4, AGT, FMOD, BEX1, COL13A1, RIPPLY2, GATM, TCF15, SLIT3, ENTPD1, CFL2, SOD2, SFRP2, ATP2B4, COL3A1,
SHH, NBEA, LY6E, SYT7, HOXA3, PITX2, SYNC, ASL, MYOF, CSNK2A1, RBP4, HTR2B, XIRP1, ACADVL, COL6A1, FBLN5, MMP9, RPS6KB1, GAA, MPV17, PEX7, ERBB2, NPPB, IL18, MMP2,
LAMP2, HTRA2, BCL2, HOXD12, FGFR1, INPP4A, MMP14, PRKG1, VPS54, PLA2G4A, PLIN5, ITGAV, KCNA3, OLR1, TBC1D1, SH3BP2, EIF4H, ASPH, EWSR1, DAG1, ADCYAP1, TBX20, BMP10, CTHRC1, ATP1A2,
TMSB4X, GBE1, MNX1, TIPARP, CLU, AVPR1A, PASK, GDNF, HOXA1, HAS2, PPP1R13L, MBNL1, EPM2A, CAPN6, NR1D1, KDM6A, RORA, HCRT, SGCE, HBA1, PDCD10, ADRA1A, MKX, CEACAM1, MYOZ2,
KCNH2, OLIG2, ALDH1A2, LAMA4, CHRM2, ESR1, INPP5F, MSTN, POLD1, LRP1, RAF1, LBX1, PDGFRA, TAB1, DAAM1, YWHAE, PSEN1, SPEG, FKBP1B, INHBB, KL, CALR, CREM, GLRB, MRTFA,
GSC, PRDM1, TEK, VCP, XK, OXCT1, ERBB4, ACACB, CLP1, KCNA5, CXCL12, ACVRL1, AGRN, PLOD1, POLG, OVOL2, LUM, MYC, NOS1, SCN8A, POLDIP2, CDKN1C, DUSP1, MYO6, LPAR4,
STEAP4, ETV1, APP, ANO1, ADAM17, LTBP4, CHRNG, HRC, CHAT, WT1, RARRES2, MET, PAX1, PTCD2, ITPA, KCNA1, NPY1R, WNT10B, MAP3K1, NKX2-5, GLI2, SOX7, PDSS2, FGFRL1, DUSP6,
HMX2, MEOX2, FBN2, LDB3, RTN2, NEURL2, ELN, PLEKHA1, TRAF2, DNM3OS, PPARG, KCNJ6, SMS, SLC8A1, EFEMP1, HIF3A, MBNL3, HTR2A, DMRT2, IFNG, DLX5, NCOA3, CEBPB, XBP1, MAPK9,
CDKN1B, COL19A1, RFX3, ECEL1, MYL11, HOXA2, FENDRR, OBSCN, BIN1, DHRS7B, HSPD1, STAG1, SLC4A7, EP300, TP53, CPT1C, TCAP, LOX, SRPK3, ATXN7, MGP, EMD, IL6, GAN, ARID1A,
RAMP2, IGF1, KCNMB1, SOX2, TEAD1, MYF6, NRG1, DST, FGF2, SMTN, CDC42, DES, RAPGEF4, FES, GJA5, HYDIN, AKAP13, ACHE, GLA, CHRM4, NOL3, CDH2, CSF1, CNTF, MAP2K5,
RUNX3, SORL1, HSD11B2, TTN, HIP1, APLNR, TLL2, RBL1, ADORA2A, ALDH5A1, PHKA1, BTD, SMAD5, XDH, KY, MYO5A, CFLAR, HHEX, MEGF8, ADAM12, MAML1, ECE1, HSPB8, UBP1, FOXH1,
MYLK3, PLXND1, GUCY1B1, SMARCA2, SPTBN4, PSAP, MBNL2, PLA2G10, AKT2, BCKDK, EPC1, PIK3R1, LMBRD1, TPM3, SGCA, HSD17B7, NRP1, KLF15, MGRN1, KMT2A, VDAC3, SNAP25, NRP2, HNF1A, P2RX4,
CPE, IRX4, IVNS1ABP, ITGB3, OPA3, HMX3, OTX2, MYCBP2, IGF2BP1, PPARA, PPP1R3A, CHD7, MGAT2, SOD1, CACNA1S, RBM20, MEG3, ANGPT1, ZDHHC13, ODAD2, AGTR2, NFAT5, GIPC1, AGXT2, BACH1,
CALD1, CAV3, IHH, SLC7A7, HCN4, XIAP, ZIC1, MYMK, UTS2R, SYNE1, EFNB2, TREX1, PRKAA1, STAC3, TGFBR1, CNP, MFSD8, FGF9, IGF1R, RAPSN, RAPGEF1, MED1, ABCA5, CAV2, BTAF1,
INHBA, IL10, CACNA1A, SLC13A5, NDRG1, UBR1, NPR2, ANKH, CRYAB, BCL6, TLR3, TERC, PRKCI, SRL, TRIM32, HTR2C, ADGRG6, PMP22, CHN1, IRAG1, ROBO4, CBS, PITX1, SMYD1, ATE1,
TP63, GFRA1, DLL1, CLCN1, ZEB1, ZMPSTE24, MSGN1, INS, MYT1, PDGFB, ZFAND5, ACAN, ACKR3, CACNG1, MAP1S, ATXN1, KCNJ11, SLC4A4, MAPKAPK2, ACADM, GATA5, KLF3, STAT1, RAMP1, NDUFS6,
COL12A1, HEXB, CASP3, CHRNE, HLX, SAMD4A, MYOG, TBC1D4, PIK3CA, GAD2, PAX3, GPR4, DEGS1, SPTBN1, CIT, MB, TMEM204, PLAT, PRKCQ, BGN, MAPK14, EDNRB, CNOT3, BMP4, FBXO32,
CALCRL, GPSM1, NOTCH3, CACNA1C, GYS1, XIRP2, WDR19, ICAM1, NTRK1, ACTA2, PNPLA2, APEX1, COX7A1, BCAR1, SOX15, KIT, DISP1, VCL, TRPC4, ARHGAP1, CD36, DYNC1H1, TLN2, MYLK, EEF1A2,
BAZ1B, PDCD1, CASQ2, TGFB2, TLR4, SLC6A9, MED30, MEN1, SGCB, RRAD, KLF5, UBE4B, LTBP1, PTEN, SH3PXD2B, ANKRD17, SHC1, MT-CO1, WNT1, PVALB, PFKM, ABL1, SMTNL1, FREM1, SLC6A5,
HOXC4, COL15A1, AR, RASA1, IGFBP3, HIF1AN, NTF3, MTMR14, COL5A3, CCL13, ALX4, ACADS, MTERF2, HSPG2, ARAF, HOXC8, TIMP3, KCNK6, ATP2A3, SSPN, PDE4D, PLEC, COL14A1, RBPJ, EIF2AK4,
ADRA1B, CA3, NFATC3, RXRA, PLOD3, ALS2, COL1A1, FLNC, DLL3, FST, SLC6A6, PEPD, DLX2, EGLN2, MYH6, DOCK1, DMD, LAMC1, NPR1, FOXN1, PHIP, NRTN, ATP2A2, ATP7B, CLIP3,
BACE1, PTCH1, USP14, PTGER2, RTEL1, SOCS1, AGER, COL6A3, NDN, CD47, ADCY6, SMN1, FGF16, NGFR, RELN, PRKCA, MYOCD, NEDD4L, SLC8A3, MYL7, ZFP36L1, MARVELD2, BMPR2, HOXC10, CX3CR1,
PTGER3, SKI, HEY2, CLTRN, CKM, PHEX, CASR, F3, KIF7, MTM1, TBX1, COL1A2, EFHC1, SIRT7, PLA2G5, HAND2, P2RY14, RYR3, TRIM55, PGR, LPL, MYOZ1, STMN1, TNNI3, MOSPD3,
ATCAY, PAX9, PPP3CB
